GAGGAGG
Mus musculus, miEAA, miRBase Seed family mature

microRNAs (2):
- mmu-miR-7081-5p
- mmu-miR-5110
